Organism: Caenorhabditis elegans
Source: Alliance of Genome Resources curated wild-type expression

Genes expressed here (3):
- anmt-2 (Nicotinamide N-methyltransferase): (Nematoda Life Stage, in situ reporter) PMID:11997343
- egl-18 (Putative transcription factor egl-18): (Nematoda Life Stage, in situ reporter) PMID:11532911
- elt-6 (Transcription factor elt-6): (Nematoda Life Stage, in situ reporter) PMID:11532911

Structure: MSpaaapp
embryonic cell
Identifier: WBbt:0006468
Parent terms: is a embryonic cell
